GNF-PF-1549
Homo sapiens, DGIdb

Targets (4):
- EHMT2 (euchromatic histone lysine methyltransferase 2): DTC
- MAPT (microtubule associated protein tau): DTC
- TP53 (tumor protein p53): DTC
- KDM4A (lysine demethylase 4A): DTC
